Organism: Aspergillus nidulans FGSC A4
Source: Gene Ontology annotations
Aspect: biological process
Evidence codes: IBA biological aspect of ancestor

Genes annotated directly (1):
- ANIA_01205 (prefoldin subunit 5): involved in, IBA

GO term: RNA polymerase I assembly
The aggregation, arrangement and bonding together of a set of components to form the eukaryotic RNA polymerase I complex.
Identifier: GO:1990113
Synonyms: DNA-directed RNA polymerase I complex assembly; RNA Polymerase I complex assembly
Parent terms: is a protein-containing complex assembly
